Organism: Homo sapiens
Source: CellMarker 2.0
Tissue: Thymus
Condition: normal

Marker genes (4):
- CD45RA: experiment (PMID 33584670)
- CCR7 (C-C motif chemokine receptor 7): experiment (PMID 33584670)
- CD27 (CD27 molecule): experiment (PMID 33584670)
- ITGAE (integrin subunit alpha E): reported as CD103; experiment (PMID 31661488)

Cell type: Naive CD8+ T cell, Thymus
Papers: Cell generation dynamics underlying naive T-cell homeostasis in adult humans. PLoS biology 2019 (PMID 31661488) | CD8 + T Lymphocytes: Crucial Players in Sj gren's Syndrome. Frontiers in immunology 2021 (PMID 33584670)
